sodium ion transmembrane transport (GO:0035725)
Caenorhabditis elegans, WormEnrichr library Coexpression Predicted GO Biological Process 2018

Set type: genes predicted for the term from their co-expression with genes already linked to it

Genes (189):
M7.7 his-70 D2045.5 spe-41 K07A3.3 gskl-2 F26E4.5 F41G3.5 glna-3 ttbk-8.2 Y92H12A.2 F23C8.7 Y38H8A.4 uggt-2 C14A4.13 C02G6.2 ZK945.8 C28F5.4 C08F8.6 unc-43 abt-5 W03G9.5 C10G11.8 saeg-1 R10D12.10
T21G5.1 T06C10.3 marc-1 Y69E1A.3 ZK354.2 pck-3 clp-6 ZC581.2 spe-19 D2024.1 cyc-2.2 Y52D5A.2 C27D6.11 snf-10 gsp-4 F33D11.7 Y106G6D.4 dhhc-12 kin-5 C05C12.1 clp-3 epg-5 aman-3 alg-3 H05L14.1
C35E7.10 K09B11.5 sulp-6 T25B9.5 cpb-2 pad-1 F53C3.1 B0207.7 Y116A8C.24 cysl-4 scrm-5 R13H9.6 C18H7.4 ZK666.8 B0218.5 kin-21 K06H7.8 tom-1 tag-191 F36H12.9 frk-1 tank-1 egl-8 wht-8 msp-77
wht-4 scrm-8 pde-4 T05A7.6 rnh-1.1 hecw-1 T19D12.5 glna-1 abt-2 M05D6.1 ZK970.8 ZK507.1 catp-4 C09D4.3 ant-1.3 F22B3.8 ZK622.1 Y106G6E.1 C34B2.3 spe-6 anp-1 acdh-8 F57B9.8 C50F4.10 abt-1
T15B12.2 ttbk-8.1 fer-1 nkb-2 kin-24 T11F8.4 F32B4.2 F59A6.4 fis-1 C55B7.10 acl-13 T05C12.1 cdc-25.4 spe-21 ttbk-2.1 B0524.2 F25F2.1 snf-2 F59A3.8 T05F1.8 Y69F12A.1 C27D8.1 spe-8 spe-4 C14C10.1
W01B6.5 C49C8.1 F35C11.3 C28A5.6 tag-314 kin-26 twk-37 C55C3.4 F37A4.5 nhx-8 marc-2 scrm-6 wht-5 elo-7 tbc-17 elo-8 ZK507.3 F21F3.2 C27A7.5 spe-10 catp-7 ncr-2 F23C8.8 alg-4 rpn-6.2
T25B9.4 ZC581.7 F26A1.3 tag-344 ceh-18 cbs-2 F56F4.3 msp-38 gcy-12 Y43C5B.2 mib-1 ant-1.4 F38E1.3 R11E3.1 C06A8.6 C25A8.5 spe-15 C33F10.12 snf-9 K11C4.1 T09B4.7 ttbk-2.2 dlk-1 gsp-3 W06F12.3
spe-55 glct-6 glo-4 gcy-2 W02B12.12 ZK354.6 mctp-1 spe-12 wht-6 scrm-7 K09E4.1 kin-1 fog-3 snf-5
